Set: mitochondrion (GO:0005739)
Species: Caenorhabditis elegans
Database: WormEnrichr library GO Cellular Component AutoRIF Predicted zscore
Set type: genes predicted for the term from their co-expression with genes already linked to it

Genes (200):
kin-2, mvk-1, nhr-3, DH11.5, R04E5.8, F28C1.3, H10E21.5, pdfr-1, xbx-5, dmsr-1, aat-5, F46G10.2, gbb-1, olrn-1, akap-1, lim-9, dyc-1, dlk-1, srr-4, sipa-1, mrp-1, hda-4, kin-1, C34F6.10, gap-1,
nssp-70, gfrl-1, ZK470.2, ZC190.4, hif-1, unc-108, ztf-17, T12A7.2, F32B5.7, kcc-2, atln-2, toe-4, F37A8.5, nhr-40, acy-3, bam-2, unc-14, klc-2, unc-43, F26F12.3, egl-19, Y15E3A.4, ptp-1, dnbp-1, W06H8.6,
nog-1, nhr-138, wdfy-3, lev-10, ncx-4, unc-36, lin-59, unc-79, qui-1, tpa-1, saeg-1, ncr-1, gpcp-1, tps-1, nkb-1, egl-4, dgk-5, unc-10, lpr-2, nhr-1, nep-26, clp-4, nhr-14, mpz-1, Y71G10AR.4,
nhr-4, ptl-1, exc-5, unk-1, ceh-18, M163.1, dgk-1, T01E8.1, trk-1, sek-1, rei-2, nhr-96, ilcr-1, hlh-30, nep-11, pde-1, sup-37, dmsr-8, nlg-1, sma-9, seb-3, egl-10, miz-1, let-756, pef-1,
mdt-15, zfh-2, azin-1, Y54G2A.26, adm-2, hlh-11, unc-2, unc-7, C44H9.5, jph-1, nrx-1, T04C9.1, vhp-1, ZC443.3, T28B11.1, nhx-4, dip-2, unc-83, Y43E12A.2, mef-2, frm-7, F32B5.6, unc-82, daf-5, M02E1.1,
cest-26, pitp-1, F07H5.4, ist-1, egl-8, ppm-2, ptp-3, unc-94, frm-3, F21D12.3, pde-3, tax-6, nhr-88, nhr-18, pry-1, fbxl-1, M03C11.1, rbf-1, pmk-3, nhr-45, abts-3, rpy-1, unc-9, rgs-6, spv-1,
syx-2, clip-1, daf-4, ccch-1, nfki-1, zfp-1, inx-1, sup-12, lec-3, lin-14, mgl-2, C24A8.6, unc-13, pde-6, sem-4, ace-2, gpa-7, cpna-5, lgc-50, jnk-1, deb-1, aex-3, unc-103, plc-1, kin-29,
lin-2, ncx-2, tom-1, camt-1, rskn-2, pde-4, ncs-2, nhr-120, K05F1.6, unc-73, unc-49, egl-44, K02A6.3, pkc-1, klp-4, unc-18, T13H5.1, ckr-2, unc-53, lst-6, adah-1, mnk-1, ccb-1, nhr-19, lpin-1
